# regulation of tor signaling

Organism: Homo sapiens
Source: Harmonizome dataset GO Biological Process Annotations 2015
Set type: biological process

Any process that modulates the frequency, rate or extent of TOR signaling. (Gene Ontology, GO_0032006)

Genes (51):
AKT1S1, ARAF, BMAL1, DDIT4, DEPTOR, FBXO9, FLCN, FNIP1, GAS6, GNA12, GOLPH3, GPAT3, GSK3A, HDAC3, HIF1A, HTR6, LAMTOR1, LAMTOR2, LAMTOR3, LAMTOR4, LAMTOR5, MAPKAPK5, MLST8, NUAK1, NUAK2,
PDCD6, PKHD1, PRKAA1, PRKAA2, RELN, RFFL, RHEB, RICTOR, ROS1, RPTOR, RRAGA, RRAGB, RRAGC, RRAGD, SH3BP4, SIRT1, SLC38A9, TBC1D7, TELO2, TIPE1, TMEM127, TSC1, TSC2, TTI1, UBR1,
UBR2

Link: http://amigo.geneontology.org/amigo/term/GO:0032006
